Organism: Homo sapiens
Source: DisGeNET, all sources
Class: Anatomical Abnormality

Score 0.1 to 0.3 (21):
ACY1 BMP4 CTNNB1 FOXG1 ITPA MMUT PEX7 SLC16A2 CNTNAP1 KDM1A POGZ TXN2 UPB1 VPS11 SMG9 TBC1D24 SLC12A5 ALG9 UBA5 D2HGDH NPHP3-ACAD11

Disease: Delayed CNS myelination
UMLS: C4021758
